Helicobacter Infections
Rattus norvegicus, Rat Genome Database disease ontology annotations

Infections with organisms of the genus HELICOBACTER, particularly, in humans, HELICOBACTER PYLORI. The clinical manifestations are focused in the stomach, usually the gastric mucosa and antrum, and the upper duodenum. This infection plays a major role in the pathogenesis of type B gastritis and peptic ulcer disease.

Identifier: DOID:9008114
Synonyms: Helicobacter Infection
Parent terms: is a Gram-Negative Bacterial Infections
Evidence codes: IEP expression pattern; ISO sequence orthology

Genes annotated directly (53):
- Abcb1a (ATP binding cassette subfamily B member 1A): sexual dimorphism, ISO PMID:22001987
- Ace (angiotensin I converting enzyme): susceptibility, ISO PMID:28746216
- Acvr1b (activin A receptor type 1B): disease progression, ISO PMID:32066878
- Aicda (activation-induced cytidine deaminase): ISO PMID:23591766
- Atm (ATM serine/threonine kinase): ISO PMID:29128564
- Birc3 (baculoviral IAP repeat-containing 3): treatment, ISO PMID:11398794; ISO PMID:27282269
- Ccnd2 (cyclin D2): ISO PMID:12133540 | treatment, ISO PMID:11552926
- Cd1d1 (CD1d1 molecule): ISO PMID:26119195
- Cdh1 (cadherin 1): ISO from CTD PMID:19184424
- Cdkn1b (cyclin-dependent kinase inhibitor 1B): ISO from CTD PMID:15138205
- Cxcl15 (C-X-C motif chemokine ligand 15): ISO PMID:17242461 | disease progression, ISO PMID:29085807
- Cxcl6 (C-X-C motif chemokine ligand 6): disease progression, ISO PMID:29085807
- Cybb (cytochrome b-245 beta chain): disease progression, ISO PMID:27048452
- Cyp2c6 (cytochrome P450, family 2, subfamily C, polypeptide 6): treatment, ISO PMID:15691303; ISO PMID:9867757
- Cysltr1 (cysteinyl leukotriene receptor 1): treatment, ISO PMID:18571838
- Duox2 (dual oxidase 2): disease progression, ISO PMID:27048452
- Egf (epidermal growth factor): treatment, ISO PMID:25051417
- Egfr (epidermal growth factor receptor): treatment, ISO PMID:25051417; ISO PMID:28473630
- Erbb2 (erb-b2 receptor tyrosine kinase 2): treatment, ISO PMID:25051417
- F2r (coagulation factor II (thrombin) receptor): ISO PMID:24866378
- Gab1 (GRB2-associated binding protein 1): susceptibility, ISO PMID:17211494
- Hamp (hepcidin antimicrobial peptide): treatment, ISO PMID:21757452
- Hmox1 (heme oxygenase 1): ISO PMID:16100019
- Ifng (interferon gamma): disease progression, ISO PMID:29085807
- Ifngr1 (interferon gamma receptor 1): ISO from CTD; ISO from OMIM; ISO from ClinVar PMID:10192386
- Il1b (interleukin 1 beta): disease progression, ISO PMID:29085807
- Il21 (interleukin 21): ISO PMID:17442980; ISO PMID:31383743
- Il33 (interleukin 33): ISO PMID:31320834 | severity, ISO PMID:31491552
- Il6 (interleukin 6): disease progression, ISO PMID:29085807
- Lcn2 (lipocalin 2): ISO PMID:19727808
- Ltb4r (leukotriene B4 receptor): treatment, ISO PMID:18571838
- Mapk8 (mitogen-activated protein kinase 8): ISO PMID:17643099
- Mir155 (microRNA 155): ISO PMID:28560185; ISO PMID:29250766
- Mir222 (microRNA 222): ISO PMID:29227536
- Mthfr (methylenetetrahydrofolate reductase): susceptibility, ISO PMID:20957490; ISO PMID:23183616
- Muc6 (mucin 6, oligomeric mucus/gel-forming): ISO PMID:15280409
- Myd88 (MYD88, innate immune signal transduction adaptor): ISO PMID:28201999
- Pdcd1 (programmed cell death 1): severity, ISO PMID:21562113
- Prkaa1 (protein kinase AMP-activated catalytic subunit alpha 1): ISO from CTD PMID:28220687
- Psca (prostate stem cell antigen): ISO from CTD PMID:28220687
- Pten (phosphatase and tensin homolog): ISO PMID:26376616
- Ptpn11 (protein tyrosine phosphatase, non-receptor type 11): susceptibility, ISO PMID:19589142
- Ptprz1 (protein tyrosine phosphatase, receptor type Z1): ISO from CTD PMID:17030583
- RT1-Ba (RT1 class II, locus Ba): resistance, ISO PMID:11860411
- RT1-Bb (RT1 class II, locus Bb): ISO PMID:16011982 | susceptibility, ISO PMID:15833172
- RT1-Db1 (RT1 class II, locus Db1): ISO PMID:16011982 | susceptibility, ISO PMID:15833172
- Slc6a4 (solute carrier family 6 member 4): ISO PMID:24720453
- Socs3 (suppressor of cytokine signaling 3): IEP PMID:17405912
- Tff1 (trefoil factor 1): disease progression, ISO PMID:29085807
- Tff2 (trefoil factor 2): ISO PMID:15280409 | disease progression, ISO PMID:29085807
- Tff3 (trefoil factor 3): disease progression, ISO PMID:29085807
- Tfrc (transferrin receptor): ISO from CTD PMID:16733738
- Vip (vasoactive intestinal peptide): ISO PMID:19906107

Shown not to apply (2):
- Abcb1a : no association, ISO PMID:27611887
- Cyp2c6 : no association, ISO PMID:27706745
